Organism: Homo sapiens
Source: Harmonizome dataset GWASdb SNP-Phenotype Associations
Set type: phenotype
Association: gene-phenotype associations by manual GWAS curation
Measurement: genetic association by data aggregation from genome-wide association and other genetic association studies

Genes (24):
ADGRV1, NRG1, NR5A2, DLG2, CTNNBL1, LMX1A, LOC100507377, PLCL1, CD2AP, PHACTR1, CNTNAP2, RBMS3, KCNH8, FGF14, FMN2, SAXO1, FREM1, PPP6C, PARD3, PRR16, PHF20L1, TUT7, ARMS2, MTMR2

Set: abnormality of pelvic girdle bone morphology
An abnormality of the bony pelvic girdle, which is a ring of bones connecting the vertebral column to the femurs. (Human Phenotype Ontology, HP_0002644)
Link: http://jjwanglab.org/gwasdb/gwasdb2/gwasdb2/go_trait/HP:0002644
